Measles virus strain MVi/Washington.USA/18.08/1 hemagglutinin protein (gene: H)
Homo sapiens, Enrichr library Virus-Host PPI P-HIPSTer 2020

Set type: human proteins that interact, or are predicted to interact, with a virus or viral protein
Resource: http://phipster.org/

Genes (30):
NECTIN1, NCR3LG1, PALLD, C4BPA, CSMD1, MXRA5, BTNL8, SLAMF1, LY9, CD96, BTNL9, TRB, CD55, BTNL2, CD2, SVEP1, CFH, CD80, TIGIT, SELP, NECTIN3, JAML, SLAMF8, HAPLN4, NECTIN4,
BCAN, VSIG4, JAM2, CD46, CD48
